necrotic cell death
Homo sapiens, miEAA, miRPathDB GO Biological process mature

microRNAs (4):
- hsa-miR-34a-5p
- hsa-miR-17-5p
- hsa-miR-21-5p
- hsa-miR-146a-5p
